ZNF227 (zinc finger protein 227)
Homo sapiens, ChEA3 tissue library, colon

Content: genes co-expressed with the factor in samples of this tissue

Co-expressed genes (300):
SKIC3, PTCD2, RNGTT, ITGB1BP2, CHUK, ZBTB39, WDR35, FRAS1, CPSF6, PDHX, RBM26, ZNF461, ZNF304, ZFAND1, ZDHHC17, MKLN1, ETAA1, UTP25, ZFPM2, COPS2, FRS2, NEK4, KIF20B, RP11-548H18.2, ZBTB9,
NDUFAF7, PPID, CENPP, RBMX2, POLA1, CDK12, FAM204A, MARCHF7, IWS1, NAP1L5, MBTD1, MPP7, HELZ, PPIHP1, DDX46, U2SURP, CTC-448F2.6, KBTBD4, PARN, MKX, PAXBP1, ZNF182, STAG3L1, FRMD5, LUC7L3,
CEP295, HSPA13, NFXL1, ZZZ3, UCHL5, CAPRIN2, DCAF17, EPC2, CIP2A, RUFY1, HAUS6, TENT4A, CEP20, ZNF197, KANSL2, CRYZP1, G2E3, AC010287.1, VEZT, DDX10, CBLL1, PRP4K, PSIP1, ADO, RIF1,
ZKSCAN2, RBAK, ZKSCAN8, CHEK1, EFCAB7, RBBP9, RBM12B, SMG8, RAB11FIP2, ZNF202, CSPP1, UTP20, KDM5A, SACS, EDRF1, NAA25, AHCTF1, NOL10, RP11-278C7.1, QSER1, CEP95, CEP19, ABCA11P, RSRC2, LIN37,
ANKRD34A, ZNF638, MDN1, TERF1, GDAP1, USP34, TASOR2, BCLAF1, ZNF628, COIL, HPF1, DDX18, FBXL4, RP11-775J23.2, AGO1, TOPORS, ERCC6L2, ZNF594, KIF24, GTF3C3, ZNF207, TLK2, IPO9, GEMIN5, THOC2,
WDR11, TGS1, SLU7, AP000866.1, DBP, PDCD2, ALKBH8, GMPS, RP11-542C16.2, RBM12, ZNF281, ADK, KBTBD2, RP11-114F3.5, ATR, EXOC2, USP24, ZNF792, CCDC66, RBM41, UBA6, CCNH, BDP1, TICRR, EHBP1,
PSMD10P1, ZNF416, MED13L, TAF2, KRR1, SMARCC1, TAS2R64P, CLASP1, BRCA2, TPR, FAM149B1, SREK1, CHML, RPRD1A, INVS, NUP107, ANKRD61, TMEM267, FBXL2, NUDCD1, BBS10, ANAPC1, FUBP1, PDE8B, CCT6A2P,
ZFP1, SPATA7, AP3M2, ZNF805, FBXO38, MTF2, TAS2R14, PLK4, RMP64, CENPI, ZNF680, HELQ, MATR3, NEDD1, DHX40, DDHD2, GNPDA2, MTERF3, INTS7, PACSIN3, SRSF10, BBX, AMZ2P1, SASS6, RP11-424I3.1,
YEATS2, HBS1L, METTL15P1, ICE1, UBE4B, HNRNPLL, POLR1E, TRUB1, USP32, LL22NC03-80A10.6, MED13, SHF, NAF1, SF3B3, ZSCAN29, RNF141, DROSHA, UBR5, SFSWAP, RPL7P39, RP11-484D2.3, ICE2, NMD3, ADAM11, CTD-3035D6.1,
RP11-777B9.1, XPO4, ZGRF1, MTX3, ARID2, CDC40, USP46, HLTF, THUMPD2, BUB3, REEP1, CENPC, RNF41, SLC25A36, SYNCRIP, LIG3, PALB2, USP25, RAB3GAP2, TBC1D30, GPR180, FAT1, PTPN11, WAC, RBBP7,
NAP1L1P1, OTUD4, RAD18, PREPL, TMPRSS7, CLDN20, TAS2R6P, CBR4, SRGAP2, TTF2, AKAP10, ALMS1, POT1, CIBAR1, ANGEL2, ZNF721, TAS2R20, ASB14, ZNF24, TXLNG, DHX9, CNOT7, PPP1R1C, MTAP, UBE2FP3,
GPHRB, NAP1L1, GPR21, ZBED8, HSPD1P11, ZBTB34, RAPGEF6, VWA8, TUBB8P1, ZNF587B, SENP6, CCNJ, C18ORF21, ZC3H13, NSFP1, ZNF584, IPO5, DDX24, POLQ, SLF2, KNTC1, MAP3K7, EIF1AD, ERVFRD-3, PPHLN1
